Kinase: MAP3K5 (mitogen-activated protein kinase kinase kinase 5)
Species: Homo sapiens
Database: KEA3, GTEx.coexp library
Content: genes co-expressed with the kinase across GTEx samples

Co-expressed genes (300):
LINC01778 SAT2 SLC1A4 TBCA MRAP PYY2 VSTM4 ALDH3A2 MCOLN3 MCF2 STAR TRIM24 JADE3 DLK1 ERN1 AKR1B1 GLS SELENOT LINC02476 FBXO9 MEIS1-AS2 PCCB COBLL1 ESR2 CYP11A1
HHAT ACP1 IDH1 OSBP PAPSS2 CNNM2 KLHL4 UROD HSD3B2 TSPAN12 DNAI3 PAQR5 TPD52L1 PEG3 MBOAT7 SCAP HSPD1 HMBOX1 SCARB1 SLC46A1 SMIM14 RUNDC3B ZNF737 MYO7A FDXR
CYP17A1 TMEM221 AQP11 LINC00887 KCTD3 DNAJC12 PPIAP46 TMEM138 PRLR USP51 SULT2A1 SLC47A1 GIPC2 GMPR2 MAP3K15 ARHGEF3 CHST6 CDH12 ABCC3 RBKS L3MBTL3 SMIM10L2A RWDD4 AMHR2 H3-7
SOAT1 GJA1 LINC00940 KCTD14 ARHGAP18 CCN3 GHDC C4B HDHD3 PHF6 PEG10 TBC1D8B KIAA1958 MEG3 NR0B1 HS2ST1 LINC01502 NIT1 ASB4 TM7SF2 CLRN1 SMARCA1 ZNF275 ABCF3 GSTA4
NEU1 CTSA BABAM2 GNS ABCB1 TBC1D4 ELP1 VAPA LRRC58 QPCT MLEC TKFC PHACTR2 LINC01807 TCAF1 SNTB1 CREBL2 GOLM1 MTRNR2L5 TAX1BP1 IFITM10 SPTSSA DHCR24 CYP11B1 TTC8
CYB5B GSTA1 UBE2H ALG14 PDGFD RBP1 RIMS2 LINC00298 KLHDC8B CYB561A3 MRPL49 ZMYM3 FDX1 RAB31 NECAB3 FAM117B ZNF626 TRUB1 VEPH1 ZNF503-AS2 MISO1 KCNK3 TRMT112 PARP11 SIMC1
TBX3 RABL3 KCNQ1 CYP21A2 GNPTG BST2 PBX3 LINC02363 C1QTNF1-AS1 ABCA1 POT1-AS1 ST8SIA5 MSI2 SLITRK4 GRAMD1B LINC01814 SARAF AADAC C2CD2 MC2R GOLM2 MTMR6 IREB2 TMEM150C CAMK1
SMS FBXO21 MINAR1 KCNN2 USP48 GSTA3 ALAS1 SLC16A9 ALKAL2 MGARP PPIF SREBF1 SLC23A2 CTNNAL1 MED12 RARRES2 MCFD2 PLBD2 LMBR1 TXN2 GALM HDAC8 MGST1 RDX PORCN
FANCL TMEM106B CD46 NR5A1 NCBP2L HACD3 TUSC3 LRMDA LINC02691 PEBP1 GATA6 RGN TCEAL9 LONP1 COX7A2L SERINC5 ZBED10P MINPP1 VWA5B2 DUSP16 CHCHD2 KCNG3 FAM43B AOX1 LRRN3
CIMIP2B NHLRC4 KCNJ5 HSPA9 MERTK ZNF641 ETAA1 FADS2 SLC16A2 STAMBPL1 GSTA5 NXPH1 AUH FNDC4 RAB9A ST3GAL5 SERPINA5 PCED1B ZNF280A PPY2P SLC35F5 TMEM209 ACSF2 ERV3-1 APOE
CILK1 MPV17 SCPEP1 SARM1 PABPC5 ADGRV1 DDB1 POR TPP1 LEMD1-AS1 CERS2 ARFGAP3 LDAH MRPL33 CLPTM1 INTS9 MTA3 HELQ UNC119B ARHGEF40 NRK SLC40A1 DDRGK1 EPHX1 C8orf33
ATR QPRT AS3MT GASK1B AKAP7 WHRN BORCS7 SLC8B1 RMDN2 ACSS3 ZSWIM5 ANKDD1A PRDX3 CYSLTR2 PEX3 RBBP7 CCDC134 CACNA1D LRRC61 LINC01625 ALAD PLEKHA5 ZNF836 CELA1 SEMA6A
